HMGA2 (high mobility group AT-hook 2)
Homo sapiens, ChEA3 tissue library, skin

Content: genes co-expressed with the factor in samples of this tissue

Co-expressed genes (300):
DCBLD2, PXN, AC007318.5, PTPRK, SLC20A1, ITGA2, LAMA3, HNRNPA2B1, MGAT2P2, E2F7, RPS23P8, TIPARP, PHLDA1, MAGEA4, MCL1, PLAU, ARPP19, SSH1, CAB39, SLC25A24, RP11-341D18.5, CT62, CDK6, RP4-614C10.5, CT45A5,
NOM1, INHBA, ASPH, SMURF2, NRG1, PTGES3, SCO1, HBE1, TOP1, RUMY3, SLC4A7, MAGEA2, MAGEA11, RUMY4, ARHGEF28, SLC38A1, RPS20P31, ADGRG7, RASA1, GTF2H3, MET, TGFA, AMIGO2, RUMY1, KRT18P31,
GGT8P, ELK3, DLX1, PAGE2, BCAR3, PDE1C, FAR1, CTB-60B18.15, ACTR2, CSAG2, IGF2BP3, PDCD11, ASCC3, HNRNPA1, TBX3, CAPN2, MEAK7, IPO7, IL1A, SLFNL1, SPRY4, SOHLH2, RP11-140L24.4, CAMK2N1, HMGA1P1,
GTSF1, NEDD4L, IGF2BP2, SSTR1, YWHAG, RRP12, SYNCRIP, IQCJ-SCHIP1, TANC2, MYH16, EIF2AK4, RP3-406C18.2, ANKRD52, NOC3L, SLC22A20P, MT-ND5, GSK3B, SPRED3, CHAMP1, RUMY2, MAGEA3, DARS2, KIF14, HSP90AA1, CEMIP2,
DDX21, KLF6, LUZP1, TP53TG5, GRAMD1B, TENT5D, RP11-253M7.3, STK17A, UTP25, AP2B1, CAV2, RFWD3, UHMK1, ITGA6, TSLIG3B, IGKV1OR-3, LRATD2, WNT7A, GNPNAT1, MED17, FTSJ3, HSPD1, ANTXR2, CBX3, ZBED2,
CT45A1, E2F6P3, XPO1, PPP1R26P1, ITCH, NUCLEOLIN, TRA2B, OR51B5, DCUN1D5, TAF15, POLR3A, JPT2, FOSL1, STARD4, RRS1, USP14, DCAF7, LAMC2, ABL2, U2AF1, BMAL2, TSR1, RP11-192H23.4, HSP90AB1, SFXN1,
DUSP6, PRR11, IGFN1, FUBP3, CH507-9B2.4, PAGE5, SMAD3, PIP5K1A, TYRO3P, CT45A6, MAT2A, CICP22, FERMT1, TOMM20, MYOF, OR51B4, UTP14A, HJURP, AJAP1, RP11-761N21.2, HMGN2P3, AK4P1, TMED7, MTAP, PPP2CB,
SLC45A3, PABPC4, GALNT7, UCHL5, METTL2B, NAA50, SPCS3, KLF7, GOSR1, ZNF860, KIF11, BZW1P2, CTPS1, ANP32A, SAPCD2P3, ORC6, CKS1BP6, ARB2BP, UCK2, MAP9, TNFRSF10B, CTB-75G16.1, SMC4, EXTL3, FMN2,
NT5E, CGB2, VCX2, HEATR1, ADAM9, SAMD11P1, DSCR4, DIS3, AVL9, PNPT1, SNX5, PAICS, FOXR2, OTUD4, IL13RA2, RFESDP1, NUFIP2, NMNAT2, SLC38A2, SLC37A3, UTP20, PSME4, NAA11, C11orf42, PLS1,
GPATCH4, MAGEA10, PTHLH, RP11-290L1.4, CEP78, CT45A3, METTL21A, AK3P5, ELAVL1, RP11-371A22.1, THBS1, DSG2, KLHL5, RCN2, MTND4P12, RBPMS2P1, EIF3A, MAGEA12, SMS, EOGT, SMAD7, NRAS, AMDHD1, AHCTF1, PABPC1,
FAM217B, UHRF2, ZBTB12BP, AEN, ASAP2, PLAA, UGGT1, RP11-618P17.4, CKS1BP3, BZW1, TGFBR2, PPP4R1, CSAG1, AMOTL1, AD000091.3, MTCO1P28, SLC38A9, FAM20B, CCT6A, DDX18, AGPAT5, FCF1, CBL, FUS, RBMS2,
KRT34, ITGA3, CYCSP6, EPHA2, RP11-567G24.1, TRHDE, MAGEA6, XAGE1B, NPM1, AC006486.9, SPANXC, RP11-167P23.4, DCLK2, RP11-564D11.3, OXSR1, PTPN1, HSP90B1, ADAMTS6, GLRX3, PUS1, CYCS, RP11-96J15.1, GUF1, DEPDC1B, RP11-420K14.3
